microRNA set: KQ759641.1
Species: Gallus gallus
Database: miEAA, miRBase Chromosomes mature

microRNAs (1):
- gga-miR-3534
